sp110
Homo sapiens, Harmonizome dataset GeneRIF Biological Term Annotations

SP110 nuclear body protein. The nuclear body is a multiprotein complex that may have a role in the regulation of gene transcription. This gene is a member of the SP100/SP140 family of nuclear body proteins and encodes a leukocyte-specific nuclear body component. The protein can function as an activator of gene transcription and may serve as a nuclear hormone receptor coactivator. In addition, it has been suggested that the protein may play a role in ribosome biogenesis and in the induction of myeloid cell differentiation. Alternative splicing has been observed for this gene and three transcript variants, encoding distinct isoforms, have been identified. [provided by RefSeq, Jul 2008] (NCBI Entrez Gene Database, 3431)

Set type: biological term
Association: gene-biological term associations from literature-supported statements describing functions of genes
Measurement: association by literature curation

Genes (2):
MYBBP1A SP110
